Organism: Homo sapiens
Source: Enrichr library Jensen DISEASES
Set type: genes associated with a disease
Resource: http://diseases.jensenlab.org/

Genes (75):
- GREM2 (gremlin 2, DAN family BMP antagonist)
- COL11A2 (collagen type XI alpha 2 chain)
- MIR4660 (microRNA 4660)
- VEGFA (vascular endothelial growth factor A)
- DEPDC4 (DEP domain containing 4)
- LRP2 (LDL receptor related protein 2)
- CLDN19 (claudin 19)
- FLNA (filamin A)
- SOSTDC1 (sclerostin domain containing 1)
- RASGRF1 (Ras protein specific guanine nucleotide releasing factor 1)
- LAMA1 (laminin subunit alpha 1)
- RFX6 (regulatory factor X6)
- CER1 (cerberus 1, DAN family BMP antagonist)
- ADAMTS18 (ADAM metallopeptidase with thrombospondin type 1 motif 18)
- ZMAT4 (zinc finger matrin-type 4)
- CHRM5 (cholinergic receptor muscarinic 5)
- ZNF469 (zinc finger protein 469)
- UMODL1 (uromodulin like 1)
- SNTB1 (syntrophin beta 1)
- FMOD (fibromodulin)
- RDH8 (retinol dehydrogenase 8)
- GABRR3 (gamma-aminobutyric acid type A receptor subunit rho3)
- RDH5 (retinol dehydrogenase 5)
- SCO2 (synthesis of cytochrome C oxidase 2)
- CTSC (cathepsin C)
- CLUL1 (clusterin like 1)
- SLC39A5 (solute carrier family 39 member 5)
- DCN (decorin)
- RPGR (retinitis pigmentosa GTPase regulator)
- GABRR1 (gamma-aminobutyric acid type A receptor subunit rho1)
- COL1A1 (collagen type I alpha 1 chain)
- NBL1 (NBL1, DAN family BMP antagonist)
- ALDH1A2 (aldehyde dehydrogenase 1 family member A2)
- GJD2 (gap junction protein delta 2)
- PRIMPOL (primase and DNA directed polymerase)
- ZNF644 (zinc finger protein 644)
- RADIL (Rap associating with DIL domain)
- BLID (BH3-like motif containing, cell death inducer)
- KCNQ5 (potassium voltage-gated channel subfamily Q member 5)
- GNAT1 (G protein subunit alpha transducin 1)
- CACNA1F (calcium voltage-gated channel subunit alpha1 F)
- MATK (megakaryocyte-associated tyrosine kinase)
- GRM6 (glutamate metabotropic receptor 6)
- VPS13B (vacuolar protein sorting 13 homolog B)
- DPT (dermatopontin)
- MYOC (myocilin)
- ZC3H11A (zinc finger CCCH-type containing 11A)
- SHISA6 (shisa family member 6)
- FBN1 (fibrillin 1)
- COL9A1 (collagen type IX alpha 1 chain)
- PRDM5 (PR/SET domain 5)
- LAMA3 (laminin subunit alpha 3)
- LUM (lumican)
- COL2A1 (collagen type II alpha 1 chain)
- TRARG1 (trafficking regulator of GLUT4 (SLC2A4) 1 (gene/pseudogene))
- COL11A1 (collagen type XI alpha 1 chain)
- ADAMTSL4 (ADAMTS like 4)
- PAX6 (paired box 6)
- DAND5 (DAN domain BMP antagonist family member 5)
- TGFB2 (transforming growth factor beta 2)
- NYX (nyctalopin)
- CTNND2 (catenin delta 2)
- CLDN16 (claudin 16)
- CRYAA (crystallin alpha A)
- CYLC1 (cylicin 1)
- C1QTNF9B (C1q and TNF related 9B)
- GREM1 (gremlin 1, DAN family BMP antagonist)
- OPTN (optineurin)
- EPYC (epiphycan)
- IFITM2 (interferon induced transmembrane protein 2)
- CMSS1 (cms1 ribosomal small subunit homolog)
- DSE (dermatan sulfate epimerase)
- SLITRK6 (SLIT and NTRK like family member 6)
- BLTP3B (bridge-like lipid transfer protein family member 3B)
- PRRG3 (proline rich and Gla domain 3)

Gene set: Myopia
